TIM22 mitochondrial import inner membrane insertion complex
Dictyostelium discoideum, Gene Ontology annotations

A multi-subunit complex embedded in the mitochondrial inner membrane that mediates the inner membrane insertion of multi-transmembrane spanning proteins that contain internal targeting elements. In yeast cells, TIM22 is a 300-kDa complex, consisting of four membrane integral subunits, Tim22, Tim54, Tim18 and Sdh3, and a peripheral chaperone complex consisting of the small TIM proteins, Tim9-Tim10-Tim12.

Identifier: GO:0042721
Synonyms: mitochondrial inner membrane protein insertion complex; Tim22 complex
Parent terms: is a inner mitochondrial membrane protein complex
Aspect: cellular component
Evidence codes: IBA biological aspect of ancestor; IEA electronic annotation

Genes annotated directly (2):
- DDB_G0283865 (hypothetical protein): part of, IEA; IBA
- timm10 (mitochondrial import inner membrane translocase subunit 10): part of, IBA
